mesenchymal cell differentiation involved in bone development
Homo sapiens, Gene Ontology annotations

The process in which relatively unspecialized cells acquire specialized structural and/or functional features that characterize the mesenchymal cells of bone as it progresses from its formation to the mature state.

Identifier: GO:1901706
Parent terms: is a mesenchymal cell differentiation; part of bone development
Aspect: biological process
Evidence codes: IEA electronic annotation; ISS sequence or structural similarity

Genes annotated directly (1):
- RANBP3L (RAN binding protein 3 like): involved in, ISS; IEA
